Compound: TRABECTEDIN
Species: Homo sapiens
Database: DGIdb

Targets (6):
- ABCB1 (ATP binding cassette subfamily B member 1): PharmGKB
- ABCC2 (ATP binding cassette subfamily C member 2): PharmGKB
- CD274 (CD274 molecule): JAX-CKB
- FGFR2 (fibroblast growth factor receptor 2): JAX-CKB
- PARP1 (poly(ADP-ribose) polymerase 1): CIViC
- TP53 (tumor protein p53): NCI
